GOBP_NEGATIVE_REGULATION_OF_INTRACELLULAR_PROTEIN_TRANSPORT
Mus musculus, MSigDB 2026.2.Mm, GO biological process

negative regulation of intracellular protein transport

Exact source: GO:0090317

Members (33):
Tgs1, Ywhab, Chp1, Nf1, Nfkbia, Csprs, Mdfic, Hdac3, Hnf4a, Fam76b, Akap1, Fermt1, Sp100, Park7, Cd36, Pkig, Adipoq, Rangap1, Gbp4, Ufm1, Pkia, Ei24, Aldh7a1, Angpt1, Txn1,
Cabp1, Sumo1, Sirt6, Rab23, Ywhae, Bard1, Apod, Cdk5
